Organism: Escherichia coli K-12
Source: Gene Ontology annotations
Aspect: molecular function
Evidence codes: IDA direct assay; IEA electronic annotation

Genes annotated directly (4):
- orn (oligoribonuclease): enables, IDA PMID:16682444
- tatD: enables, IDA PMID:25114049; IEA
- rnt (ribonuclease T): enables, IDA PMID:9857048
- sbcB (exodeoxyribonuclease I): enables, IDA PMID:14235546; IDA PMID:18591666; IDA PMID:20018747; IDA PMID:23609540; 1 more

GO term: single-stranded DNA 3'-5' DNA exonuclease activity
Catalysis of the sequential cleavage of mononucleotides from a free 3' terminus of a single-stranded DNA molecule.
Identifier: GO:0008310
Synonyms: single-stranded DNA 3'-5' exodeoxyribonuclease activity
Parent terms: is a 3'-5'-DNA exonuclease activity; is a single-stranded DNA exodeoxyribonuclease activity
